Thyroid_Montero-Conde08_23genes
Homo sapiens, GeneSigDB

Table 3 Twenty-three genes included in the signature that predict poor prognosis Abbreviations: Chr  chromosome; NPPTC  non-poor prognosis thyroid carcinoma; PPTC  poor prognosis thyroid carcinoma.

Tissue: Thyroid
Study organism: Human
Platform: Custom cDNA Array
Source paper: PMID 17873908, Table31

Genes (19):
SH3BGRL2, CCNB2, PRC1, TMEM243, PTPRN2, ASPM, CENPA, PLPP3, APLP2, UBE2C, NUSAP1, SDK2, BIRC5, DIAPH3, RRM2, ORMDL3, ANLN, SIAH1, PDK2
